# positive regulation of establishment of protein localization

Organism: Mus musculus
Source: Gene Ontology annotations
Aspect: biological process
Further genes annotated only to more specific terms: 341
Evidence codes: IEA electronic annotation; IMP mutant phenotype; ISO sequence orthology; ISS sequence or structural similarity

Any process that activates or increases the frequency, rate or extent of establishment of protein localization.

Genes annotated directly (7):
- Cep120 (centrosomal protein 120): involved in, ISS; IEA; ISO
- Cep135 (centrosomal protein 135): involved in, ISS; IEA; ISO
- Cep295 (centrosomal protein 295): involved in, ISS; ISO
- Coro2b (coronin, actin binding protein, 2B): acts upstream of or within, ISO (occurs in podocyte; occurs in focal adhesion; has input UniProtKB:P23528) PMID:29162887
- Cpap (centrosome assembly and centriole elongation protein): involved in, ISS; IEA; ISO
- Ptp4a3 (protein tyrosine phosphatase 4a3): involved in, ISO
- Trem2 (triggering receptor expressed on myeloid cells 2): involved in, IMP (has input Apoe; occurs in dentate gyrus of hippocampal formation; occurs in cerebral cortex; has input Apoe) PMID:30617257; IEA

Identifier: GO:1904951
Synonyms: positive regulation of establishment of protein localisation; positive regulation of protein positioning; positive regulation of protein recruitment; up regulation of establishment of protein localisation; up regulation of establishment of protein localization; up regulation of protein positioning
Parent terms: is a positive regulation of biological process; is a regulation of establishment of protein localization
Regulates: positively regulates establishment of protein localization
Child terms with annotated genes: positive regulation of protein transport (310); positive regulation of protein targeting to membrane (30); positive regulation of establishment of protein localization to telomere (3)
